Kinase: PRKD2 (protein kinase D2)
Organism: Homo sapiens
Source: KEA3, PTMsigDB library
Content: substrates from PTMsigDB

Substrates (11):
SSH1 PKD2 ITGB4 RIN1 VASP CIB1 HDAC5 PRKD2 MARK2 PI4KB SET
